MXD4 (MAX dimerization protein 4)
Homo sapiens, ChEA3 tissue library, retina

Content: genes co-expressed with the factor in samples of this tissue

Co-expressed genes (300):
AC018755.16, PIK3R2, SMPD1, NCKAP5L, AP2M1, TTYH3, RARA, NANOS3, ORAI3, TADA3, PCDHGB5, PDGFRB, CASTOR1, FAM234A, DNAJC4, TMEM115, TMEM129, EFEMP2, SHISA4, NECTIN2, CTSD, TGFB1, PLPPR2, GPAA1, ABCD1,
SNX17, YIPF3, UROS, IL17RC, OST4, PTPA, LOXL1, NCOR2, PGLS, CTDSP1, ZNF503, ZDHHC1, LRRC41, DYRK1B, MOSPD3, CIC, TP53I3, FGFRL1, B3GALT6, CD81, SHB, GLIS2, TMEM150A, TMEM184B, PRRT3,
B4GALT7, SERF2, TM9SF1, GLMP, ZNF358, NINJ1, ZFPL1, ISOC2, PEX11G, PCDHGB7, VASN, CCDC106, LYPLA2, SMIM1, NUCB1, EPHX1, FHIP2B, RFX1, ZNF524, GAMT, PHPT1, MARVELD1, CTF1, CD276, SLC33A2,
CUTA, CCDC71, ZNF628, ABCC1, BTBD2, PLXNB3, NEURL2, NFIX, YIF1A, ZBTB47, BMP4, SHARPIN, UBXN6, LMAN2, TMEM214, MAN2B1, SLC39A13, DGCR6L, P3H3, AP2A1, SKI, ZBTB45, FBXW9, NPAS1, SF3A2,
BCKDK, C9orf50, PCSK4, MLLT1, MEGF8, ALG12, CYB5R3, CPTP, BBLN, GBGT1, NAT14, SLC67A1, FBXL9P, TMEM240, LMF1, INF2, C1QTNF12, ATP6V1G3, SSNA1, MED16, ACP2, AKT1S1, UBAC2, UNC93B1, LRFN3,
OBSL1, DNAJC30, GGN, NUDT22, TBC1D10B, CYB561D2, COMT, FIBP, TM7SF2, NAGLU, ZNF579, MXRA8, PDK2, PRKCSH, RGS14, ATG2A, RP11-295K3.1, MOGS, RXRA, YIPF2, SCYL1, SPATA20, MMS19, TSC22D4, SCAMP4,
GYS1, DEAF1, FZD2, JMJD8, DGCR2, SHISA5, GPR137, HIGD2A, SLC25A1, MVB12A, TRPT1, JOSD2, SH3GL1, TNS3, ZDHHC16, ERF, ALDH3B1, CYB5D2, SDF4, GBA1, SLC38A10, CHID1, ZC3H3, MTSS2, COPZ2,
BCR, GRAMD1A, CUEDC2, SEPTIN9, TMEM219, DOLK, WBP1L, CNPY3, FADS2, GSTP1, BSG, AGPAT1, GIT1, COPE, RAB5C, TMEM191A, TMUB1, ULK1, AKR7A2, MAPK7, MCRIP1, BCAR1, INTS5, NME4, SLC35A4,
KIAA2013, HPS1, MAGED1, FKBP8, BCAM, WDR24, SPNS1, LGALS3BP, BAIAP2, POLL, VKORC1, PTRHD1, TRAPPC6A, RHBDD3, XKR8, ARSA, SCARF2, BET1L, ANAPC2, IDUA, GALNT10, LAMTOR1, CTD-2021A8.3, SLC35E4, SSH3,
DPP7, FAM89B, HEXIM2, PIGQ, PIGT, GSTT2B, PIP5K1C, ARAF, FAAP100, SUFU, ATP13A1, MAN1B1, RP11-565P22.6, AMPD2, RABGGTA, TSPO, PSKH1, SPHK2, ETV2, LMF2, TMEM179B, PEX6, PTDSS2, NEK6, NLRX1,
MMP15, TCTN3, SCAMP2, PLXNB2, CLPTM1, ADAMTS7P3, HOMER3, PRAF2, PLCD3, UBTD1, BMF, URM1, ERBB2, SIX5, TMED9, SF3B5, PCDHGB1, GDF1, NSMF, CRAT, GAA, ARHGEF17, BABAM2, RNF224, CXXC5,
PAK4, G6PC3, CACFD1, AC024592.12, SCAMP3, FCGRT, ZNF837, SCRN2, RFTN1, HYAL2, SLC35B2, RNPEPL1, ASPHD1, ADAM15, CHST14, FAAP20, TKT, TIMM13, ARAP1, TMEM143, SARS2, PODNL1, TSPAN4, CCDC74A, FIS1
